# LINC00534

Organism: Homo sapiens
Source: Enrichr library lncHUB lncRNA Co-Expression
Set type: genes whose expression correlates most with the named gene across public RNA-seq samples
Resource: https://amp.pharm.mssm.edu/lnchub/

Genes (100):
- AGO2 (argonaute RISC catalytic component 2)
- ALS2 (alsin Rho guanine nucleotide exchange factor ALS2)
- ANK1 (ankyrin 1)
- ANKRD63 (ankyrin repeat domain 63)
- ARL6IP6 (ARF like GTPase 6 interacting protein 6)
- ATAD5 (ATPase family AAA domain containing 5)
- ATF7IP2 (activating transcription factor 7 interacting protein 2)
- ATP6V0A2 (ATPase H+ transporting V0 subunit a2)
- BLTP3A (bridge-like lipid transfer protein family member 3A)
- BOLL (boule RNA binding protein)
- BTK (Bruton tyrosine kinase)
- C18orf54 (chromosome 18 open reading frame 54)
- CALB1 (calbindin 1)
- CCNA2 (cyclin A2)
- CD109 (CD109 molecule)
- CD226 (CD226 molecule)
- CD69 (CD69 molecule)
- CDC45 (cell division cycle 45)
- CENPE (centromere protein E)
- CENPK (centromere protein K)
- CEP55 (centrosomal protein 55)
- CGAS (cyclic GMP-AMP synthase)
- CHAC2 (ChaC glutathione specific gamma-glutamylcyclotransferase 2)
- CKAP2L (cytoskeleton associated protein 2L)
- CPA3 (carboxypeptidase A3)
- DENND4A (DENN domain containing 4A)
- DEPDC1 (DEP domain containing 1)
- DEPDC1B (DEP domain containing 1B)
- DSCC1 (DNA replication and sister chromatid cohesion 1)
- ESCO2 (establishment of sister chromatid cohesion N-acetyltransferase 2)
- ESR2 (estrogen receptor 2)
- FAM117A (family with sequence similarity 117 member A)
- FAM124B (family with sequence similarity 124 member B)
- FANCB (FA complementation group B)
- FANCM (FA complementation group M)
- FCER1A (Fc epsilon receptor Ia)
- GATA1 (GATA binding protein 1)
- GEN1 (GEN1 structure-specific endonuclease)
- GFI1B (growth factor independent 1B transcriptional repressor)
- GPR141 (G protein-coupled receptor 141)
- HERC2 (HECT and RLD domain containing E3 ubiquitin protein ligase 2)
- HMBOX1 (homeobox containing 1)
- HPGDS (hematopoietic prostaglandin D synthase)
- HYCC2 (hyccin PI4KA lipid kinase complex subunit 2)
- IL18R1 (interleukin 18 receptor 1)
- IL33R (interleukin 33 receptor)
- INTS6L (integrator complex subunit 6 like)
- ITGA2B (integrin subunit alpha 2b)
- KCNK1 (potassium two pore domain channel subfamily K member 1)
- KDM4E (lysine demethylase 4E)
- KDM5D (lysine demethylase 5D)
- KIF20B (kinesin family member 20B)
- KNL1 (kinetochore scaffold 1)
- KNTC1 (kinetochore associated 1)
- LRTM3 (leucine rich repeat transmembrane protein 3)
- MAD2L1 (mitotic arrest deficient 2 like 1)
- MAGEB6B (MAGE family member B6B)
- MAN2A2 (mannosidase alpha class 2A member 2)
- MED30 (mediator complex subunit 30)
- MMS22L (MMS22 like, DNA repair protein)
- MPIG6B (megakaryocyte and platelet inhibitory receptor G6b)
- MTFR2 (mitochondrial fission regulator 2)
- NABP1 (nucleic acid binding protein 1)
- NCAPH (non-SMC condensin I complex subunit H)
- NPSR1 (neuropeptide S receptor 1)
- OIP5 (Opa interacting protein 5)
- OR11L1 (olfactory receptor family 11 subfamily L member 1)
- OR14A16 (olfactory receptor family 14 subfamily A member 16)
- OR4D5 (olfactory receptor family 4 subfamily D member 5)
- OR8D4 (olfactory receptor family 8 subfamily D member 4)
- ORC1 (origin recognition complex subunit 1)
- PBK (PDZ binding kinase)
- PHIP (PHIP subunit of CUL4-Ring ligase complex)
- PLK4 (polo like kinase 4)
- POLE2 (DNA polymerase epsilon 2, accessory subunit)
- POLQ (DNA polymerase theta)
- POM121L2 (POM121 transmembrane nucleoporin like 2)
- PPIP5K2 (diphosphoinositol pentakisphosphate kinase 2)
- RCOR1 (REST corepressor 1)
- RHAG (Rh associated glycoprotein)
- RUNX1 (RUNX family transcription factor 1)
- RYR3 (ryanodine receptor 3)
- SAMSN1 (SAM domain, SH3 domain and nuclear localization signals 1)
- SASS6 (SAS-6 centriolar assembly protein)
- SCN9A (sodium voltage-gated channel alpha subunit 9)
- SIGLEC6 (sialic acid binding Ig like lectin 6)
- SLFN14 (schlafen family member 14)
- SPIN4 (spindlin family member 4)
- STON2 (stonin 2)
- TAL1 (TAL bHLH transcription factor 1, erythroid differentiation factor)
- TBC1D31 (TBC1 domain family member 31)
- TEX15 (testis expressed 15, meiosis and synapsis associated)
- TONSL (tonsoku like, DNA repair protein)
- TPSD1 (tryptase delta 1)
- TREML4 (triggering receptor expressed on myeloid cells like 4)
- UBR4 (ubiquitin protein ligase E3 component n-recognin 4)
- VRK1 (VRK serine/threonine kinase 1)
- WNK3 (WNK lysine deficient protein kinase 3)
- XRCC2 (X-ray repair cross complementing 2)
- ZNF451 (zinc finger protein 451)
